Organism: Homo sapiens
Source: Alliance of Genome Resources disease annotations
Further genes annotated only to more specific terms: 654
Evidence codes: IAGP association of genotype and phenotype; IDA direct assay; IEA electronic annotation; IEP expression pattern

Associated genes (5):
- GIP (gastric inhibitory polypeptide): marker via orthology, IEA based on Gip (Rno)
- IL1B (interleukin 1 beta): marker, IEP PMID:21266527
- ALB (albumin): marker, IEP PMID:23225108
- MSLN (mesothelin): implicated, IDA PMID:19843662
- HNF1B (HNF1 homeobox B): implicated, IAGP PMID:15068978

Disease: pancreas disease
An endocrine system disease that is located in the pancreas.
Identifier: DOID:26
Synonyms: pancreatic disease; pancreatic diseases
Parent terms: is a endocrine system disease; is a gastrointestinal system disease
Child terms with annotated genes: pancreatic agenesis (4); renal-hepatic-pancreatic dysplasia (2); annular pancreas (2); neurohypophyseal diabetes insipidus (1); exocrine pancreatic insufficiency (13); opisthorchiasis (2); endocrine pancreas disease (221); cystic fibrosis (100); pancreatitis (145); Pancreatic Neoplasms (289); Pancreatic Cyst (1)
